Organism: Homo sapiens
Source: Harmonizome
Disease-gene interactions from manually curated literature

## Microphthalmia, Syndromic 6
Genes: BMP4

## Abscess
Genes: ABCC2

## Osteochondroma
greater than the expected number of a benign cartilagenous neoplasm that consists of a pedicle of normal bone capped by a region of proliferating cartilage cells, occurring in a specific population in a given time period; osteochondroma is most often associated with one or more of the long bones (Mammalian Phenotype Ontology, MP_0010079)
Genes: PTPN11

## Hyperphagia
A neurological anomaly with gross overeating associated with an abnormally strong desire or need to eat. (Human Phenotype Ontology, HP_0002591)
Genes: LEP, LEPR, MC4R, NTRK2

## Friedreich Ataxia 2
Genes: FRDA2

## Encephalitis
Encephalitis is a nervous system infectious disease characterized as an acute inflammation of the brain. The usual cause is a viral infection, but bacteria can also cause it. Cases can range from mild to severe. For mild cases, you could have flu-like symptoms. Serious cases can cause severe headache, sudden fever, drowsiness, vomiting, confusion and seizures. (Human Disease Ontology, DOID_9588)
Genes: FCER2, IL6, TNF, OAT

## Angelman Syndrome
OMIM mapping confirmed by DO. [SN]. (Human Disease Ontology, DOID_1932)
Genes: UBE3A, GABRB3, ANCR, MECP2, CDKL5

## Agammaglobulinemia
A B cell deficiency that is caused by a reduction in all types of gamma globulins. (Human Disease Ontology, DOID_2583)
Genes: IGLL1, BTK, CD19, LRRC8A, CD79A

## Klippel-Feil Syndrome
A physical disorder that has_material_basis_in abnormal segmentation of the vertebra during fetal development which results_in fusion located_in cervical vertebra. (Human Disease Ontology, DOID_10426)
Genes: GDF6

## Coffin-Siris syndrome
A genetic disease that is characterized by underdevelopment of the tips of fingers or toes, underdevelopment or abscense of finger or toe nails and developmental disability. (Human Disease Ontology, DOID_1925)
Genes: SMARCE1, SMARCB1, SMARCA2, SMARCA4, ARID1B, ARID1A

## Melorheostosis
An osteosclerosis that has_material_basis_in a mutation of the LEMD3 gene which results_in a hyperdense bony cortex. (Human Disease Ontology, DOID_4253)
Genes: LEMD3

## Carcinoma, Intraductal, Noninfiltrating
Genes: STAT5A, CA9, HIF1A, LDHB, SLC2A1

## Dupuytren Contracture
An abnormality of the hand resulting from contracture of the palmar fascia with a fixed flexion deformity of the metacarpophalangeal (MCP) joints and the proximal interphalangeal (PIP) joints. (Human Phenotype Ontology, HP_0005679)
Genes: DUPC1

## Hypopigmentation
A reduction of skin color related to a decrease in melanin production and deposition. (Human Phenotype Ontology, HP_0001010)
Genes: EPG5, GLI3

## Hypoaldosteronism
Abnormally reduced levels of aldosterone. (Human Phenotype Ontology, HP_0004319)
Genes: CYP11B2

## Holoprosencephaly 5
Genes: ZIC2

## Fibroadenoma
A breast benign neoplasm comprised of fibrous and glandoular tissues located_in breast. (Human Disease Ontology, DOID_1618)
Genes: MED12, HNRNPD, KIAA1549L

## Brugada Syndrome 2
Genes: GPD1L

## Intervertebral Disc Degeneration
The presence of degenerative changes of intervertebral disk. (Human Phenotype Ontology, HP_0008419)
Genes: SPARC, TGFB1

## Isaacs Syndrome
A neuromuscular disease characterized by sporadic bouts of ataxia with or without continuous muscle movement. (Human Disease Ontology, DOID_963)
Genes: S100A9, S100A8

## Lymphedema
Genes: FLT4, GATA2

## Metaphyseal Anadysplasia 2
Genes: MMP9

## Paraganglioma
Xref MGI. (Human Disease Ontology, DOID_0050773)
Genes: SDHB, SDHD

## Jeune syndrome
OMIM mapping confirmed by DO. [SN]. (Human Disease Ontology, DOID_0050592)
Genes: TTC21B, ATD

## Spinocerebellar ataxia 21
Genes: TMEM240

## CATARACT 23
Genes: CRYBA4

## Hemangioendothelioma, Epithelioid
Genes: IFNA2

## Kallmann Syndrome
OMIM mapping confirmed by DO. [SN]. (Human Disease Ontology, DOID_3614)
Genes: PROK2, FGF8, CHD7, FGFR1, PROKR2, ANOS1

## Paraparesis, Spastic
Genes: TECPR2

## Cystinuria
An amino acid metabolic disorder that involves the formation of cystine stones in the kidneys, ureter, and bladder. (Human Disease Ontology, DOID_9266)
Genes: SLC7A9, SLC3A1


Collection: CTD Gene-Disease Associations
